GO term: tripeptide transmembrane transporter activity
Species: Canis lupus familiaris
Database: Gene Ontology annotations
Description: Enables the transfer of a tripeptide, a compound containing three amino acids linked together by peptide bonds, from one side of a membrane to the other.
Identifier: GO:0042937
Parent terms: is a oligopeptide transmembrane transporter activity
Child terms with annotated genes: glutathione transmembrane transporter activity (4)
Aspect: molecular function
Evidence codes: IEA electronic annotation; ISA sequence alignment

Genes annotated directly (1):
- SLC15A1 (solute carrier family 15 member 1): enables, IEA; ISA

Further genes annotated to more specific terms (4):
- ABCC1 (ATP binding cassette subfamily C member 1)
- ABCC5 (ATP binding cassette subfamily C member 5)
- GJA1 (gap junction protein alpha 1)
- SLC25A40 (solute carrier family 25 member 40)
